# T cell apoptotic process

Organism: Danio rerio
Source: FishEnrichr library Phenotype GeneRIF Predicted zscore
Set type: genes predicted for the term from their co-expression with genes already linked to it

Genes (87):
stm, asb11, mapk14a, slc43a1a, med27, tbx16, nipblb, cxcr4a, bms1, dkc1, ccnd1, opn4.1, gdf3, smo, vgll4l, ybx1, fzd7b, rac1a, ncaph, guca1ab.1, nop10, dvl2, prnpa, snai1a, uhrf1,
hdac1, snu13b, foxi1, rbmx, inaa, nucleolin, six3b, gspt1l, ror2, apela, wdr43, cnot8, prmt6, ctcf, pnn, rhol, metap2b, rbp3, ssrp1a, sox3, prps1a, mych, ddx39ab, opn1sw2, rad21a,
cdt1, esco2, sp1, nme2a, etv4, cdc6, opn1lw1, vox, gatd3l, rho, itga5, sae1, bmp2b, hcfc1a, yy1a, ezh2, prim1, cdc25b, mdm2, nqo1, ruvbl1, pwp2h, elovl4b, vrtn, smad5,
id1, ttk, kri1, smarca4a, brd2a, elavl1a, opn1lw2, cdc14aa, pou5f3, pes1, fbl, hs3st3l
